DMRTC2 (DMRT like family C2)
Homo sapiens, ChEA3 tissue library, fibroblast

Content: genes co-expressed with the factor in samples of this tissue

Co-expressed genes (300):
RP11-114H7.2, RPSAP22, RP11-204E4.4, SOX5P1, TRBV5-7, RP11-20E23.1, OR5H6, PRAMEF32P, RP11-169D4.3, OR1E3, TRIM51DP, RARRES2P6, OR11G2, GJA8, CTD-2593A12.2, RP11-134L4.2, RP11-529P9.1, DDX39AP1, RP11-588F10.1, RP11-68D16.1, OR52K1, PRAMEF29P, IGHV3-79, CDY15P, IGHVIII-26-1,
OR2U1P, RP11-928F19.3, AC005794.1, NMNAT1P1, RP11-511P7.4, AC073091.2, DPPA5P1, RP11-43A1.1, IGHV3-63, ZNF847P, RP11-211N8.6, HMGB3P16, RP11-632K21.6, IGHVIII-76-1, OR4B2P, RP11-169K19.1, RPS28P8, OR52P1, RP1-73A14.2, VN1R74P, RP11-520H14.1, RP1-69B13.2, RP1-139D8.6, NOS2P1, RP11-308N19.5,
RP11-179H18.8, AC007322.1, GAPDHP16, RP11-436P7.1, AC144838.3, CD1A, MTCO1P54, RP11-269M20.2, RP11-10F11.2, LEUTX, RP11-336N8.1, NCSTNP1, ZDHHC20P2, RP11-536C10.17, IFNA14, OR13D1, RAB28P4, ANKRD62P1, PRY2, AGGF1P9, RP11-652G5.1, PRY, TBC1D3P3, NLRP9P1, FXYD6P2,
AC005033.6, GCNT1P4, RP11-428I12.1, RP11-80F22.16, RP1-261G23.4, NTF6B, OR5AP2, TMEM202, CSF2RBP1, WFDC9, RP11-643N23.1, PGAM1P13, OR2J1, MTND5P4, AC092162.2, RP11-75N20.2, CYP2C44, GIMAP3P, RP11-51I5.1, OR11J5P, RP11-80F22.8, RP11-383B24.3, HMHB1, RP11-547L9.1, RP11-40H19.1,
RP11-676F20.2, SLC47A1P1, MRPS18CP4, TMEM225, CTD-2117L12.3, RP11-101E19.7, C1DP5, VENTXP3, FFAR3, RP5-874C20.6, VN1R7P, OR4K6P, RPL23AP56, VN2R10P, TAAR7P, CTBP2P3, RP11-96C23.12, CTD-2537L20.1, PRYP6, COX6CP4, RBMY1A3P, IGKV1OR1-1, DYTN, USP9YP19, VN1R8P,
CTC-457E21.10, C3orf85, DEFB107B, AF241726.2, RP11-382A18.3, OOSP1, TMEM207, H3P41, CXADRP2, RP11-348M3.6, COX6B1P6, RP11-463J7.3, FAM25EP, RNASE12, RP11-701B6.1, CIMIP7, LYZL4, RP11-690I21.3, E2F4P1, RP11-191A15.1, CTD-2144E22.11, RP11-109G23.1, PRELID3BP1, FAM218BP, FTH1P25,
IGHVII-74-1, KRTAP3-4P, XXBAC-BPGBPG34I8.1, TRIM64DP, CTD-2183H9.3, PDE6H, PSMB11, RP11-553L6.3, IGHV3-33-2, RP11-136I13.2, PEBP1P3, B3GALNT2P1, PRMT5P1, SRIP3, RP11-38J22.2, ATP5MGP5, OR7E111P, RBP3, RP11-166N6.3, PPP3R2, PCDHA14, RP11-148O7.2, FAM197Y6, PSMC1P6, RP11-183E9.2,
RP13-492C18.2, HSF5, RP11-296C13.1, HIGD1AP12, RP4-576H24.2, MUC22, HMGN1P11, RP5-964H19.4, VN1R70P, RNASEH1P2, CT476828.11, CT476828.22, ATP5MGP7, CTD-2535P7.2, RP11-517B11.6, RP11-123M21.2, PHB1P1, LILRP2, SALL4P7, CTD-2535P7.1, OR51B2, RP11-460B17.1, DEFB108B, CYCTP, CTD-3105H18.5,
HMGB3P27, FAM90A28P, SPMIP7, RP11-696N14.3, RP11-280K24.6, SSX14P, SIGLEC17P, LELP1, CTD-2593A12.3, RP11-44I10.5, FRG2JP, RP11-536C10.22, AMMECR1LP1, KRT36, KRTAP25-1, WFDC10A, OR8K1, OR5M14P, TRIM49D1, GYG1P3, NPPA, RP11-528A10.1, AC087499.7, OR4A11P, DEFB107A,
IGKV2-29, SCGB1A1, LLPAC-136A2.1, HNRNPRP2, PYDC1, CTD-2089O24.2, RP11-600G3.1, RP4-717M23.2, IGHV3-30-2, RP11-643N23.2, AC017035.2, RP11-841C19.4, OR5BP1P, IGKV2D-19, VN1R12P, RP11-223J15.2, RP11-231E6.3, AC010141.8, MED15P7, AC018696.1, C12orf42, LL0XNC01-220B11.1, RP11-219H23.1, RP11-747H7.1, RP11-31H5.1,
ABCB11, RP6-159A1.2, MTND1P6, ATP5MC1P7, CCND3P1, RP11-544M22.3, KRT8P48, CTD-2206N4.5, MTND1P27, TKTL1, CTC-523E23.10, RSL24D1P3, RP11-420O16.2, OR8K4P, RP11-288C17.1, KRT8P18, DMP1, CH17-78J1.1, USP9YP29, CH17-124M20.1, RP11-632K21.7, EIF5P2, RP11-163O19.10, RBMY2XP, RP1-97D16.1,
CARS1P1, GOLGA6C, SLC28A1, AC093787.1, ASS1P10, RP11-216L13.21, OR8H2, RP11-347C12.8, HMGN1P20, MYL2, RBMY1D, GRAMD4P4, NXT1P1, CDY18P, BRK1P2, DEFB108E, RP1-276J11.2, TRIM51EP, TERF1P3, CD48, OR7L1P, RP11-512G4.1, TRIM49, PHKG1P4, NEK2P4
